Disease: myopathy caused by variation in GMPPB
Species: Homo sapiens
Database: GenCC gene-disease validity submissions
Identifier: MONDO:0700084

Genes (1):
- GMPPB (GDP-mannose pyrophosphorylase B): definitive (autosomal recessive, ClinGen) PMID:23768512 PMID:25770200; strong (autosomal recessive, PanelApp Australia)
